Organism: Mus musculus
Source: Alliance of Genome Resources curated wild-type expression
Aspect: anatomical structure

Genes expressed here (4):
- Hoxb8 (homeobox B8): (TS15, RNA in situ) PMID:11311170
- Hoxc8 (homeobox C8): (TS15, RNA in situ) PMID:11311170; (TS14, RNA in situ) PMID:7915631
- Pax1 (paired box 1): (TS15, RNA in situ) PMID:7915533
- Hoxd8 (homeobox D8): (TS15, RNA in situ) PMID:11311170

Structure: somite 18
Identifier: EMAPA:16457
Parent terms: is a trunk somite; part of trunk paraxial mesenchyme
